GO term: adenylate cyclase-activating G protein-coupled receptor signaling pathway
Species: Schizosaccharomyces pombe
Database: Gene Ontology annotations
Description: A G protein-coupled receptor signaling pathway in which the signal is transmitted via the activation of adenylyl cyclase activity which results in an increase in the intracellular concentration of cyclic AMP (cAMP). This pathway is negatively regulated by phosphodiesterase, which cleaves cAMP and terminates the signaling.
Identifier: GO:0007189
Synonyms: adenylate cyclase-activating GPCR signaling pathway; G protein signaling, adenylate cyclase activating pathway; G protein signaling, adenylyl cyclase activating pathway; G protein signalling, adenylate cyclase activating pathway; G protein signalling, adenylyl cyclase activating pathway; G-protein signaling, adenylate cyclase activating pathway
Parent terms: is a adenylate cyclase-modulating G protein-coupled receptor signaling pathway
Child terms with annotated genes: adenylate cyclase-activating glucose-activated G protein-coupled receptor signaling pathway (10)
Aspect: biological process
Evidence codes: IBA biological aspect of ancestor; IEA electronic annotation; IMP mutant phenotype

Genes annotated directly (4):
- pka1 (cAMP-dependent protein kinase catalytic subunit Pka1): involved in, IMP PMID:21869531; IBA
- cgs1 (cAMP-dependent protein kinase regulatory subunit Cgs1): involved in, IMP PMID:1657594; IBA
- git3 (G-protein-coupled receptor Git3): involved in, IBA
- gpa2 (heterotrimeric G protein alpha-2 subunit Gpa2): involved in, IBA; IEA

Further genes annotated to more specific terms (7):
- git1 (C2 domain protein Git1)
- hsp90 (Hsp90 chaperone)
- cyr1 (adenylate cyclase)
- git11 (heterotrimeric G protein gamma subunit Git11)
- git7 (co-chaperone Git7)
- git5 (G protein beta subunit Git5)
- cap1 (adenylyl cyclase-associated protein Cap1)
